Organism: Homo sapiens
Source: Alliance of Genome Resources disease annotations
Evidence codes: IAGP association of genotype and phenotype

Associated genes (1):
- SYNJ1 (synaptojanin 1): implicated, IAGP

Disease: developmental and epileptic encephalopathy 53
A developmental and epileptic encephalopathy characterized by infantile onset of intractable seizures, hypotonia, poor or absent global development, severe intellectual disability and spastic quadriplegia that has material basis in homozygous or compound heterozygous mutation in the SYNJ1 gene on chromosome 21q22.
Identifier: DOID:0080464
Synonyms: DEE53; early infantile epileptic encephalopathy 53; EIEE53
Parent terms: is a early infantile epileptic encephalopathy; is a autosomal recessive disease; is a developmental and epileptic encephalopathy
